# precommissural pretectal domain

Organism: Mus musculus (genes given as human orthologs)
Source: Harmonizome dataset Allen Brain Atlas Adult Mouse Brain Tissue Gene Expression Profiles
Set type: tissue
Association: gene-tissue associations by differential expression of gene across tissues
Measurement: gene expression by in situ hybridization

High expression (178):
LY6D, PRC1, TDP1, SLC44A2, DPY19L2, RANBP6, PTGER3, PPIE, NXT2, TRIM65, PHIP, KNTC1, DDX4, TUBD1, BTBD16, NELL1, GTSF1, C1QL2, IL10, REEP2, ACBD7, CLVS2, STAG3, OTOP3, MAP3K14,
NUDT13, DCAKD, BCL7A, CAVIN4, TNF, MARCHF11, ACTL9, GBP6, TBC1D22A, SUPV3L1, SULT6B1, ARL5B, NGRN, CYP7B1, ARSJ, SPATS1, EPHA2, SLC7A13, INSC, LAPTM5, EHD1, RFX6, FABP4, TNC, SLC29A1,
FZD5, GPR34, CIITA, TAF1A, STX5, IL1RAP, RCC2, LYG2, BZW1, IRAK1BP1, SREK1, VPS13C, KLHL22, RASL10A, ZBTB6, NPHS1, PDS5A, HSF2BP, AMTN, GPR151, CERS6, FNIP2, RLN1, CDC23, UBALD2,
CCBE1, ABCG8, TNFRSF25, POU4F3, SLFNL1, TCF7L2, SAFB2, TMEM258, EPHA1, NSF, CHDH, NFAM1, IKZF4, SACK1G, CHFR, LRRTM4, PHEX, CYP2C9, ZCCHC7, RGS16, SPON1, CRLF1, TAB2, THG1L, LCT,
PTPN11, RWDD3, MIB2, CRY1, AGXT2, FBXO24, YBEY, NTNG1, TRIT1, ZNF566, MED17, LHFPL2, FAM161B, NSMCE4A, NCAPD3, SMARCD2, ZPLD1, RTP1, SPACA7, SLITRK3, GDPD4, GABRA4, TDO2, PCDHA5, ATXN7L2,
ADGRF5, ERBIN, GNGT2, ZNF726, TTN, AKR1C4, DHX35, DDX41, NDUFS3, ADRA2B, SEC24D, MED12L, NSMCE2, KLHL32, SP1, EPHA7, U2SURP, CARMIL1, SLC66A2, CCDC85A, OR1I1, DSP, POPDC2, ABHD13, WDR64,
TRIM11, F2RL2, HES3, FBXO21, GRID2IP, RAMP3, CCK, HDAC1, ZDHHC22, TTC19, C16orf96, CDH19, NOXRED1, RNASEH2B, PRKG2, AGFG1, CLDND2, ACOT13, NSUN7, GCDH, TRPC6, DUOX1, IPPK, DIXDC1, NUP37,
IGSF23, PABPC5, VGLL2

Low expression (151):
SLC25A31, ADAM11, LYZL4, COX4I2, ZDHHC19, HOXA6, ANXA4, ART3, TMEM117, CFAP58, SLC51A, FGF6, TRMT9B, TRARG1, ZNF518A, TAS2R13, SLC45A2, SMPX, CYP2U1, CCDC42, CYTH4, GP6, SYNC, TADA2A, NR2F2,
FAM76B, KRT84, TFF3, SLC5A11, ALPG, FRG1, AKR1C3, MAPK12, SDF2L1, NPFF, L3HYPDH, ZCCHC4, SLC44A3, TNFRSF11B, CCDC54, TMC2, GCNT1, PDIA3, PIK3C2A, FEZF1, PRKAB1, CCT6B, CLHC1, ALDH1L2, ZNF208,
TRIM50, GHRH, OAS2, CRIPTO, GJD4, TMEM69, BTK, LOC100132146, ZNF688, MGAM, ABCB4, MAGEB5, BPIFA2, FOXD3, PEX11G, OAS1, SUSD3, LRRC72, ASTE1, ADH1C, RGSL1, GNG13, C1orf115, ANKRD29, NAALAD2,
SLC35F6, CEBPE, CCDC83, TEX22, ACYP1, TLR8, CLEC4A, DENND3, POLH, SPMIP3, NRAS, FGF4, MYH3, ZSWIM3, ING5, CST9L, EPB42, MMP11, C10orf90, PON3, GUCY2C, EPB41L5, CLYBL, C1orf56, DHH,
IBSP, SMC1B, NOP9, ANKK1, CYP24A1, TMPRSS5, DNAAF6, ANTXRL, HSD17B14, SLC35D1, GPR87, EPX, BIRC5, TENT5D, GARIN2, ASB2, B3GNT7, PNPLA5, TLX2, CAPZA3, PPP2R1B, NUAK1, VSIG1, CFAP65, ALPK2,
TBL1X, MYOZ1, GBA1, CREB3L3, FOXA3, OMD, MSH4, ATAD2B, C1GALT1, ITIH1, NIPBL, IL17F, VANGL2, CCDC122, MYO1E, LAT2, REX1BD, CFAP206, ZCWPW2, FANCD2OS, ASB9, CCL1, CREB3L2, BOC, SKAP1,
SGO1
